KLF3 (KLF transcription factor 3)
Homo sapiens, ChEA3 tissue library, heart

Content: genes co-expressed with the factor in samples of this tissue

Co-expressed genes (300):
PIAS1 RNF169 EYA3 DNAJB14 CERT1 VKORC1L1 PPHLN1 BMI1 FAM117B ZNF789 STON2 SCYL2 PARPBP CWF19L1 FARSB WHAMMP3 GIN1 SEPTIN7P2 DDI2 IRGQ POLR3G CFAP69 CTD-2521M24.4 SRP19 STK10
PPIL6 CTC-281F24.3 TMSB4XP4 LAT TXNL4B AL353662.1 MPPE1 TPT1P9 TREML1 ACTG1P12 RP11-248E9.7 CCDC87 RHCE SLC24A3 MAD2L1 RGP1 EXOC4 STMP1 WDR24 ELK1 MAX TXNDC12 JSRP1 GTF2A2 TSPAN33
SLC35B1 ZNF383 MRPS16 SLC10A3 RBM10 ZNF384 EIF4E DNM3 MALSU1 TRIM13 ZNF252P DAAM2 FBXO38 ZC3H6 CHTF8 VMA12 VPS26C TMEM209 NPC1 CAMTA2 H2AC6 G3BP2 NUDCD3 STIM1 ATG2B
ACYP2 KDM3B NCOR1 INKA2 CHD9 NUP133 TNFAIP2 GOLM1 FAM168B HADH HERC2 LARP4B ABL2 TTC7B RIOK3 ARID3B TMX3 SON GRK6 H2BC18 EHD4 ANK1 PRKAR2B SP2 SLC35E1
GABARAPL2 EIF4EBP2 RNF103 OAZ2 POLR2J3 SUN1 MTPN RXRA CUX1 RANGAP1 PFDN5 CAPZA2 CHPF2 PCSK7 YWHAQ WBP2 KLHL24 DNMT1 PAQR5 NAP1L1 LIMS1 FAM78A CNOT6L ALOX12 HNRNPU
MSL2 LATS1 ZNF507 CEP120 BMPR2 PDS5B CCNG1 AHCTF1 BTBD7 NIPBL MRTFB TMEM258 TCF4 FNBP1L LIFR DENND11 PTPRG KMT2E UTRN DOCK9 EPC2 DICER1 PREX2 RBM26 UBN2
NHSL2 RP11-382A20.3 PRKDC AEBP2 AGO3 NKTR BDP1 HOOK3 RUFY3 SETD2 PDZD8 SENP7 TJP1 NUFIP2 GPALPP1 SOS1 SLX4IP ZNF708 PHC3 CCNT2 ZNF623 LRCH1 ZNF430 ICE2 ZBTB33
RPL28 AFF1 ZBTB8A SPATA6 SMAD5 NR2C2 PAN3 PSAT1 GXYLT1 USP8 BRD10 SMC5 KBTBD2 PLCB1 RBM27 ZBTB4 FZD4 SPATA13 NAA16 RNF152 EMSY TNKS ICE1 PHACTR4 XIAP
MKLN1 RANBP2 KRIT1 RNF168 ANGEL2 ARID4B BICRAL PLXNC1 ST8SIA6 RAPGEF2 ZBTB21 PRP4K ZNF107 JMJD1C ANKRD17 DMTF1 CENPC TRMT10B ZNF737 EFCAB14 DIRAS1 PRR14L TNRC6C ZNF518B AKAP11
SEC24B ITGA6 DGKE FCHO2 INO80D FLT1 TMEM33 RFX3 ZNF207 HECW2 ASXL2 RP11-147I3.1 ERCC6L2 RSF1 LRRC57 CD2AP ABI2 RNF38 GCFC2 NPHP3 CALCRL ZFP62 ZNF792 ELF2 ATF7IP
FAM135A SMAD2 ZNF532 KMT2A ARID2 MAP3K2 YTHDC2 CHD2 RDX MDM4 ATAD2B ZBTB34 WDFY3 BAZ1B RALGAPA2 ZNF318 ZNF445 NSD3 ATF2 WAPL CEP350 TNRC6A ARFGEF1 ZNF33A OTUD4
NUP153 THUMPD1 TMOD2 LIN54 ZBTB44 KIAA1143 SETX ZNF721 INTS2 BRWD3 RBMS3 MARCHF6 STK3 BTBD3 AGFG1 GIGYF2 TMED8 U2SURP NCBP3 MTPAP CAMSAP2 ZNF562 BRAF PTPRB SLK
